Organism: Saccharomyces cerevisiae
Source: YeastEnrichr library GO Biological Process 2018
Set type: genes annotated to a Gene Ontology biological process

Genes (33):
- GAL2 (galactose permease GAL2)
- MPH2 (alpha-glucoside permease)
- HXT2 (hexose transporter HXT2)
- HXT14 (Hxt14p)
- MTH1 (Mth1p)
- HXT11 (hexose transporter HXT11)
- YFL040W (uncharacterized protein)
- HXT9 (hexose transporter HXT9)
- YDL199C (uncharacterized protein)
- HXT17 (hexose transporter HXT17)
- HXT8 (hexose transporter HXT8)
- HXT10 (hexose transporter HXT10)
- ITR2 (myo-inositol transporter ITR2)
- HXT7 (hexose transporter HXT7)
- HXT16 (hexose transporter HXT16)
- SNF3 (glucose sensor)
- HXT5 (hexose transporter HXT5)
- HXT3 (hexose transporter HXT3)
- CIN10 (Cin10p)
- ITR1 (myo-inositol transporter ITR1)
- HXT13 (hexose transporter HXT13)
- HXT15 (hexose transporter HXT15)
- HXK1 (hexokinase 1)
- RGT2 (glucose sensor)
- MPH3 (alpha-glucoside permease)
- MAL31 (maltose permease)
- HXT4 (hexose transporter HXT4)
- HXT6 (hexose transporter HXT6)
- MAL11 (alpha-glucoside permease)
- HXK2 (hexokinase 2)
- GLK1 (glucokinase)
- STL1 (glucose-inactivated glycerol proton symporter STL1)
- HXT1 (hexose transporter HXT1)

Gene set: glucose transport (GO:0015758)
